CDC42
Homo sapiens, miEAA, miRTarBase mature

microRNAs (25):
- hsa-miR-1-3p
- hsa-miR-106b-5p
- hsa-miR-107
- hsa-miR-1207-3p
- hsa-miR-122b-3p
- hsa-miR-133a-3p
- hsa-miR-133b
- hsa-miR-137-3p
- hsa-miR-185-5p
- hsa-miR-195-5p
- hsa-miR-204-5p
- hsa-miR-20a-3p
- hsa-miR-21-3p
- hsa-miR-216a-5p
- hsa-miR-224-5p
- hsa-miR-29a-3p
- hsa-miR-29b-3p
- hsa-miR-29c-3p
- hsa-miR-30c-5p
- hsa-miR-330-3p
- hsa-miR-375-3p
- hsa-miR-3914
- hsa-miR-484
- hsa-miR-608
- hsa-miR-93-3p
